# TG(18:2(9Z,12Z)/18:4(6Z,9Z,12Z,15Z)/22:5(7Z,10Z,13Z,16Z,19Z))

Organism: Homo sapiens
Source: Harmonizome dataset HMDB Metabolites of Enzymes
Set type: metabolite
Association: protein-metabolite associations by manual literature curation
Measurement: association by literature curation

Genes (34):
- APOA1 (apolipoprotein A1)
- APOA4 (apolipoprotein A4)
- APOA5 (apolipoprotein A5)
- APOB (apolipoprotein B)
- APOC3 (apolipoprotein C3)
- APOE (apolipoprotein E)
- CD36 (CD36 molecule (CD36 blood group))
- CEL (carboxyl ester lipase)
- CES1 (carboxylesterase 1)
- CETP (cholesteryl ester transfer protein)
- CPT1A (carnitine palmitoyltransferase 1A)
- CPT1B (carnitine palmitoyltransferase 1B)
- CPT2 (carnitine palmitoyltransferase 2)
- DGAT1 (diacylglycerol O-acyltransferase 1)
- DGAT2 (diacylglycerol O-acyltransferase 2)
- LIPA (lipase A, lysosomal acid type)
- LIPC (lipase C, hepatic type)
- LIPE (lipase E, hormone sensitive type)
- LIPF (lipase F, gastric type)
- LIPG (lipase G, endothelial type)
- LPL (lipoprotein lipase)
- MGLL (monoglyceride lipase)
- MOGAT1 (monoacylglycerol O-acyltransferase 1)
- MOGAT2 (monoacylglycerol O-acyltransferase 2)
- MOGAT3 (monoacylglycerol O-acyltransferase 3)
- MTTP (microsomal triglyceride transfer protein)
- P4HB (prolyl 4-hydroxylase subunit beta)
- PLB1 (phospholipase B1)
- PNLIP (pancreatic lipase)
- PNLIPRP1 (pancreatic lipase related protein 1)
- PNLIPRP2 (pancreatic lipase related protein 2 (gene/pseudogene))
- PNPLA3 (patatin like domain 3, 1-acylglycerol-3-phosphate O-acyltransferase)
- PNPLA4 (patatin like domain 4, phospholipase and triacylglycerol lipase)
- SLC27A1 (solute carrier family 27 member 1)

Link: http://www.hmdb.ca/metabolites/HMDB52768
